positive regulation of leukocyte proliferation (GO:0070665)
Rattus norvegicus, miEAA, GO Annotations indirect mature

microRNAs (1):
rno-miR-34a-3p
